GO term: gel phase of interstitial matrix
Species: Bos taurus
Database: Gene Ontology annotations
Description: Hydrogel filling the interstitial extracellular matrix space. Composed of proteoglycans such as hyaluronan and lectin-binding proteoglycans, SPOCK proteoglycans and small leucin-rich proteoglycan (SLRP).
Identifier: GO:0140150
Parent terms: is a external encapsulating structure; part of interstitial matrix
Aspect: cellular component
Evidence codes: IEA electronic annotation

Genes annotated directly (4):
- CHADL (chondroadherin like): is active in, IEA | located in, IEA
- HAPLN1 (hyaluronan and proteoglycan link protein 1): is active in, IEA
- IMPG1 (interphotoreceptor matrix proteoglycan 1): is active in, IEA
- IMPG2 (interphotoreceptor matrix proteoglycan 2): is active in, IEA

Genes annotated directly: located in, IEA (12):
TSKU, OGN, PODN, SPOCK2, OMD, EPYC, NYX, HAPLN3, OPTC, HAPLN4, SPOCK1, ECM2
